Organism: Homo sapiens
Source: ChEA3 tissue library, brain
Content: genes co-expressed with the factor in samples of this tissue

Co-expressed genes (300):
DPYSL5, ILF3, VANGL2, GPC2, TUBB, MARCKSL1, MEX3A, EFNA2, CHD4, NES, IGF2BP1, CD24, GOLGA2P7, IGF2BP2, SMARCA4, ADAMTS7, TCF3, YBX1, TUBB2B, DCHS1, PLEKHG2, EPHB2, MIDN, SBK1, NOTCH3,
CYTH2, CACNG4, MEX3B, NSD2, PLPPR3, MACROH2A2, BOC, HCFC1, ACTG1, ZMIZ1, CACNA1H, DDAH2, MED15P8, MSI1, LMNB1, MAGED4B, DPYSL3, NONO, MAGED4, NKX1-1, AUTS2, SDK2, AFDN, CPXM1, SFPQ,
DOT1L, JPT1, MN1, IGDCC3, TTYH3, NREP, ST8SIA2, DTX4, DBN1, EPB41, ZNF462, TSPAN18, PHF21B, KDM6B, DCC, EEF1A1, HOXB3, KHDRBS1, FBN3, CRMP1, ARID1A, KDM1A, CD276, TUBB3, PXDN,
TEAD2, SMARCC1, HNRNPA3, ZNF608, SMARCD1, EEF2, DPYSL4, MAB21L2, CBX2, PABPC1, ODC1, HNRNPA1, TBC1D16, RGMB, TRIM28, PTBP1, CBX1, PTPRS, HNRNPA2B1, NR2F1, RCC2, DCAF7, LRRN1, SCRT2, TTC28,
LMNB2, JPT2, FUS, HNRNPA0, BAGE5, HNRNPUL1, ISYNA1, SERBP1, TSPAN11, EBF3, GLI3, ABL1, CSNK1E, NOTCH1, SEMA5B, RGMA, C1QL4, PLXNA3, AGRN, DLG5, WIZ, SCUBE1, SMO, MTA1, HMGN1,
BAG6, FNBP1L, HNRNPD, H3-3A, CRB2, NXN, MAGED1, NT5DC2, PGD, PRMT1, RPS3, ZBTB12, MMP15, CHD7, FMO11P, MEGF6, CRACD, DRAXIN, FGFBP3, POU3F2, PBX3, HNRNPH3, EHMT1, VAV2, CRABP1,
MDK, FSCN1, HDAC2, RPL18A, RPL29, PLXNA1, SOX12, PCGF2, BRD3, AC138035.3, RPLP0, KIF21B, MACROH2A1, LRP5, NUCLEOLIN, ECEL1P3, RPL5, EIF4G2, CELSR1, ACVR2B, KIF26A, MAP6, SSRP1, TRIM24, IGF1R,
IL17RD, RP11-445O16.2, DHX9, IGSF9, OR51C1, RPL4, ZNF609, SRRM2, NOVA2, GREB1, NKAIN1, TRIOBP, SMARCB1, ASCL3, ROBO3, PCBP2, FASN, HNRNPM, PRKDC, PCDHGB6, NYNRIN, ZSWIM4, CCR12P, FBN2, RBM8A,
PAK2, FOXP4, BCL9, CEMIP2, IGSF3, FADS2, KHSRP, NMS, LA16C-349E11.1, RACK1, HNRNPC, RCOR2, ZFTA, SQLE, FAT4, CDH24, LAMA1, LPAR2, FZD2, RP11-402J7.2, RP11-618I10.1, GTF2IRD1, IGF2BP3, SFRP2, PTK7,
EIF3F, KIRREL1, OR11M1P, PPP1R18, HMGB3, DUSP4, ADGRL2, RPL10A, DACH1, H1-10, RP11-11A9.1, EWSR1, RPL19, GREB1L, CPSF1, COL2A1, PRRC2B, TRIM67, KAT6A, NIPSNAP1, SH3PXD2B, FGFR1, RPS13, IGLON5, TET3,
EIF4A1, RCN1, RPL7A, HNRNPAB, UHRF1, PBX2, BACH2, RP11-261B23.1, GPC4, RPS27, SLC25A6, RNF44, SOX1, FADS1, PAFAH1B3, LDB1, SINHCAF, ZNF29P, EEF1G, ANKRD26P2, ZFP36L1, ARK2C, UBAP2L, TNRC18, TNFRSF10B,
GLI2, NCBP3, NCAPD2, RAI1, SOX2, F2R, SLC29A4, RPL10, RPL8, TCF7L1, PBX1, KDM5B, ZNF738, CNN2, FUBP1, RPL11, ZBED4, ZNF423, NUP210, NCOA6, NEO1, FAM171A2, RPS24, RPS17, PTMS

Transcription factor: ZNF618 (zinc finger protein 618)
